GWAS Catalog 2025
Organism: Homo sapiens
Source: Enrichr
Each entry lists genes mapped to variants associated with a trait.

## METABOLIC SYNDROME (BIVARIATE TRAITS)
Genes: BUD13, TFAP2B, ABCB11, LIPC, LPL, ZPR1, CETP

## ADVERSE RESPONSE TO RADIATION THERAPY
Genes: PCDH18, MTNR1B, TAC1, SLC36A4, SDHAF3

## LUNG FUNCTION (FORCED VITAL CAPACITY)
Genes: WWOX, KCNJ2, EFEMP1, HSD17B12, PRDM11, BMP6

## NON-DEL(5Q) MYELODYSPLASTIC SYNDROMES
Genes: GRID1, EFNA5, TAFA4, EYA2, PLA2G4A

## ABDOMINAL AORTIC CALCIFICATION LEVELS
Genes: PLXDC2, PLIN2, PIK3R4, RAP1GAP, HDAC9

## SERUM CARCINOEMBRYONIC ANTIGEN LEVELS
Genes: FUT2, CEACAM5, CEACAM6, FUT6, ABO, LMTK3

## LEFT VENTRICULAR GLOBAL RADIAL STRAIN
Genes: CDKN1A, CWC27, SMARCB1, TTN, BAG3, CLCNKA, CASQ2

## UTERINE FIBROID SIZE (MAXIMUM VOLUME)
Genes: BRINP3, SORBS2, BCAT1, PTPRK, SLC25A46, CNTNAP2, CUL1, PLA2G4A

## FACIAL ATTRACTIVENESS (FEMALE RATERS)
Genes: MED30, CERS2, ANXA9, GXYLT1, EXT1, PDZRN4, NXN

## RESPONSE TO BUPROPION AND DEPRESSION
Genes: TNC, E2F7, DOCK10, NAV3, CUL3, BHLHE41, ENPP6, STOX2

## BREAST CANCER IN BRCA1 MUTATION CARRIERS
Genes: MDM4, TCF7L2, NCOA1, KLF5, POGLUT3, TERT, ANKLE1, ESR1

## RESPONSE TO TNF ANTAGONIST TREATMENT
Genes: ARAP2, PON1, MAFB, QKI, CST5, IFNK, LMO4, CERS6

## METABOLITE LEVELS (HVA/5-HIAA RATIO)
Genes: ANKS1B, ULBP3, PTPRG, CREBBP, RCN1, TRAP1

## WEIGHT LOSS (GASTRIC BYPASS SURGERY)
Genes: FOXN3, C1QTNF2, PKHD1, SALL1, ST8SIA2, AQP11

## CLOPIDOGREL ACTIVE METABOLITE LEVELS
Genes: RNF2, VGLL4, CYP2C9, CYP2C18, ASIC2, CYP2C19, RAD18

## LIPOPROTEIN (A) - CHOLESTEROL LEVELS
Genes: APOC3, SERAC1, DSCAML1, TAGAP, SNX9, AGPAT4, FNDC1

## CREUTZFELDT-JAKOB DISEASE (SPORADIC)
Genes: STX6, PRNP, GAL3ST1, GRM8, BMERB1

## PLASMA TRIMETHYLAMINE N-OXIDE LEVELS
Genes: MOB3B, EYA3, PHACTR4, ENPP4, UBE2G1, RHOBTB2

## CHANGE IN NEUROFILAMENT LIGHT LEVELS
Genes: MIEF2, SMCR8, MYO15A, NARF, CD1A, SHMT1

## PERIODONTITIS (STAGE III/IV GRADE C)
Genes: PLEC, ANTXR1, MYH13, CNTN2, CSNK1G2, ANGPT1, FAT3

## CROHNS DISEASE OR SYSTEMIC SCLEROSIS
Genes: IL12RB2, STAT3, ZBTB9, BAK1, IRF1

## IDIOPATHIC INTRACRANIAL HYPERTENSION
Genes: FAM8A1, OR9G9, FOXN3, TAS2R43, RPH3AL, PARP4, CXCR1, OR9G1

## VIROLOGIC SEVERITY IN HERPES SIMPLEX VIRUS TYPE 2 INFECTION
Genes: CEP120, KIF1B, ZNF488, ARHGAP25, CSNK1G3, PRKN, MGAT5B

## LUNG FUNCTION IN HEAVY SMOKERS (LOW FEV1 VS HIGH FEV1)
Genes: HTR4, TBX5, RBM19, MTAP, HHIP, NPNT

## STRENUOUS SPORTS OR OTHER EXERCISES
Genes: SIPA1L1, FTO, CADM2, GATAD2A, AKAP10, H1-3

## LYSOPHOSPHATIDYLETHANOLAMINE LEVELS
Genes: DHRS12, KLHL17, LIPC, SHTN1, FADS2, SLCO1B1

## CONGENITAL LEFT-SIDED HEART LESIONS
Genes: TFDP2, CTSK, ARNT, ARHGEF4, MYH7B, CTSS, GJD2, SYNPR

## BONE MINERAL DENSITY (FEMORAL NECK)
Genes: PHOX2B, CTNNA2, UHMK1, CNTN5, WNT16, KCNH1, LYZL2

## FACIAL PIGMENTATION
Genes: SPATA33, IRF4, ASIP, RALY, MC1R

## ENTORHINAL CORTICAL THICKNESS
Genes: NCAM1, ME2, ARPP21, DOK2, CMAS

## OPTIC NERVE MEASUREMENT (DISC AREA)
Genes: MYPN, ZNF157, PBLD, ATOH7, LRP1B

## VITAMIN B LEVELS IN ISCHEMIC STROKE
Genes: NBPF3, FUT2, ALPL, RASIP1, TCN1, CUBN, ADCYAP1R1, MYT1L

## RESPONSE TO BUPROPION IN DEPRESSION
Genes: API5, KCNA10, BAZ1A, GPRIN3, SNCA, PROK1, CSMD1

## SLEEP TRAITS (MULTI-TRAIT ANALYSIS)
Genes: RGS16, AK5, PATJ, HCRTR2, PAX8, MEIS1

## BIPOLAR DISORDER OR BODY MASS INDEX
Genes: LINGO2, NPIPB7, ETV5, NEGR1, RPGRIP1L, MAP2K5

## PLASMA PLASMINOGEN ACTIVATOR LEVELS
Genes: PLAT, SERPINE1, POLB, STXBP5, STX2

## MICROALBUMINURIA IN TYPE 1 DIABETES
Genes: MBLAC1, DDR1, VARS2, BMP7, TAMM41, STXBP6, PLEKHA7

## DISTAL/LEFT-SIDED COLORECTAL CANCER
Genes: KIF20B, PANK1, LCT, KLF14, BMP7, CDX1, STK11, SBNO2

## SHORT-TERM MEMORY (DIGIT-SPAN TASK)
Genes: DCC, KCNIP1, SORBS2, PTPRD, CDH13, CACNA1C, MS4A5

## BREAKFAST CEREAL SKIPPING FREQUENCY
Genes: METTL4, YWHAB, ARID3B, ZNF804A, YTHDF3, RIMS4, FGF21

